# MMS19

Organism: Homo sapiens
Source: miEAA, NPInter mature

microRNAs (32):
hsa-miR-103a-2-5p, hsa-miR-107, hsa-miR-124-3p, hsa-miR-1269a, hsa-miR-1283, hsa-miR-130a-3p, hsa-miR-148a-3p, hsa-miR-148b-3p, hsa-miR-152-3p, hsa-miR-15a-3p, hsa-miR-15b-3p, hsa-miR-16-1-3p, hsa-miR-195-3p, hsa-miR-2113, hsa-miR-23a-3p, hsa-miR-23b-3p, hsa-miR-23c, hsa-miR-302a-3p, hsa-miR-302b-3p, hsa-miR-31-3p, hsa-miR-3117-3p, hsa-miR-342-3p, hsa-miR-372-3p, hsa-miR-377-3p, hsa-miR-378a-3p,
hsa-miR-378b, hsa-miR-378c, hsa-miR-422a, hsa-miR-424-3p, hsa-miR-497-3p, hsa-miR-603, hsa-miR-6838-5p
